InterPro Domains 2019
Organism: Saccharomyces cerevisiae
Source: YeastEnrichr
Each entry lists genes whose proteins contain a domain or belong to a family.

## ABC-transporter N-terminal domain
Genes: PDR5, PDR15, PDR12, PDR10, SNQ2

## ACT domain
Genes: ILV6, SER3, SER33, PHA2, HOM3

## AMP-activated protein kinase, glycogen-binding domain
Genes: SIP1, CRP1, SIP2, MDG1, GAL83

## AP complex, mu/sigma subunit
Genes: APS3, APS1, APS2, RET2, RET3, APM1

## ATP-binding cassette transporter, PDR-like subfamily G, domain 1
Genes: PDR5, PDR18, PDR15, PDR12, PDR11, PDR10, SNQ2, AUS1

## ATP-binding cassette transporter, PDR-like subfamily G, domain 2
Genes: PDR5, PDR18, PDR15, PDR12, PDR11, PDR10, SNQ2, AUS1

## Amino acid transporter, transmembrane domain
Genes: AVT6, AVT7, AVT4, AVT5, AVT2, AVT3, AVT1

## Aminoacyl-tRNA synthetase, class II (D/K/N)
Genes: DED81, SLM5, MSD1, KRS1, DPS1, MSK1

## Aminoacyl-tRNA synthetase, class II (G/ P/ S/T)
Genes: AIM10, MST1, THS1, DIA4, GRS2, SES1

## Aminoacyl-tRNA synthetase, class Ia
Genes: VAS1, ILS1, NAM2, CDC60, ISM1

## Anticodon-binding
Genes: MST1, THS1, GRS2, GRS1, HTS1

## Arf GTPase activating protein
Genes: GCS1, GLO3, GTS1, SPS18, AGE2, AGE1

## Arrestin C-terminal-like domain
Genes: CSR2, ECM21, RIM8, ALY1, ALY2, ROG3, ART5, ROD1

## Arrestin-like, N-terminal
Genes: SPO23, RIM8, ALY2, ROG3, ROD1

## Biotin carboxylase, C-terminal
Genes: ACC1, PYC2, PYC1, DUR1, HFA1

## Biotin carboxylase-like, N-terminal domain
Genes: ACC1, PYC2, PYC1, DUR1, HFA1

## Biotin carboxylation domain
Genes: ACC1, PYC2, PYC1, DUR1, HFA1

## Brix domain
Genes: IMP4, BRX1, SSF1, SSF2, RPF1, RPF2

## Bromo adjacent homology (BAH) domain
Genes: SIR3, ORC1, RSC1, RSC2, SNT2

## CDR ABC transporter
Genes: PDR5, PDR18, PDR15, PDR12, PDR11, PDR10, SNQ2, AUS1

## CRAL-TRIO lipid binding domain
Genes: CSR1, SEC14, PDR17, PDR16, SFH5, ECM25

## CRIB domain
Genes: GIC2, CLA4, STE20, SKM1, GIC1

## Calponin homology domain
Genes: CDC24, IQG1, BIM1, SCP1, SAC6

## Carbamoyl-phosphate synthetase large subunit-like, ATP-binding domain
Genes: ACC1, PYC2, CPA2, PYC1, DUR1, URA2, HFA1

## Carbon-nitrogen hydrolase
Genes: NTA1, NIT1, QNS1, NIT2, NIT3

## Cation-transporting P-type ATPase, C-terminal
Genes: ENA1, ENA2, ENA5, PMR1, PMC1

## Cation-transporting P-type ATPase, N-terminal
Genes: ENA1, PMA2, PMA1, ENA2, ENA5, PMR1, PMC1

## Chaperone DnaJ, C-terminal
Genes: SCJ1, SIS1, YDJ1, MDJ1, APJ1, XDJ1

## Circularly permuted (CP)-type guanine nucleotide-binding (G) domain
Genes: GEP3, LSG1, MTG1, NUG1, NOG2

## Clathrin/coatomer adaptor, adaptin-like, N-terminal
Genes: SEC26, APL6, APL4, APL5, APL2, APL3, APL1, SEC21

## Cullin homology domain
Genes: APC2, CUL3, SAS4, RTT101, CDC53

## Cyclin, C-terminal domain
Genes: CLB6, CLB5, CLB4, CLB3, CLB2, CLB1

## Cytidine and deoxycytidylate deaminase domain
Genes: RIB2, CDD1, DCD1, FCY1, TAD3, TAD2

## Cytidyltransferase-like domain
Genes: CAB4, PCT1, NMA1, ECT1, NMA2, POF1

## Cytochrome b5-like heme/steroid binding domain
Genes: IRC21, DAP1, SCS7, CYB5, CYB2, OLE1

## Cytochrome c oxidase-like, subunit I domain
Genes: AI2, AI3, COX1, AI4, AI5_ALPHA

## D-isomer specific 2-hydroxyacid dehydrogenase, NAD-binding domain
Genes: SER3, FDH1, GOR1, FDH2, SER33

## DEP domain
Genes: RGD2, ROM1, ROM2, IML1, SST2

## DNA mismatch repair protein MutS, C-terminal
Genes: MSH3, MSH4, MSH5, MSH6, MSH1, MSH2

## DNA mismatch repair protein MutS, connector domain
Genes: MSH3, MSH4, MSH6, MSH1, MSH2

